Organism: Rattus norvegicus
Source: Gene Ontology annotations
Aspect: molecular function
Evidence codes: IBA biological aspect of ancestor; IMP mutant phenotype

Genes annotated directly (1):
- Ghrl: enables, IMP PMID:17109695; IBA

GO term: ghrelin receptor binding
Binding to a ghrelin receptor.
Identifier: GO:0031768
Synonyms: type 1 growth hormone secretagogue GH-releasing peptide receptor binding
Parent terms: is a G protein-coupled receptor binding
